Phenotype: glucagon secretion
Species: Danio rerio
Database: ZFIN single-gene phenotypes, by affected structure or process
Description: The regulated release of glucagon from secretory granules in the A (alpha) cells of the pancreas (islets of Langerhans).
Identifier: GO:0070091
Parent terms: is a peptide hormone secretion
Aspect: biological process

Genes whose perturbation gives this phenotype (1):
- gcgra (glucagon receptor a): (increased process quality) gcgra<vu600/vu600> ZDB-PUB-151009-4
